Organism: Drosophila melanogaster
Source: Gene Ontology annotations
Aspect: cellular component
Evidence codes: IBA biological aspect of ancestor; ISS sequence or structural similarity

Genes annotated directly (4):
- IFT20 (Intraflagellar transport 20): part of, ISS
- IFT54 (Intraflagellar transport 54): part of, IBA
- nompB (no mechanoreceptor potential B): part of, ISS
- Oseg2 (Outer segment 2): part of, IBA

Genes annotated directly: part of, ISS; IBA (7):
Cluap1, Oseg5, IFT46, Ttc30, IFT52, IFT57, Ttc26

GO term: intraciliary transport particle B
The larger subcomplex of the intraciliary transport particle; characterized complexes have molecular weights around 550 kDa.
Identifier: GO:0030992
Synonyms: intraflagellar transport complex B; intraflagellar transport particle B
Parent terms: is a protein-containing complex; part of intraciliary transport particle
